Organism: Homo sapiens
Source: ChEA3 tissue library, adipose
Content: genes co-expressed with the factor in samples of this tissue

Co-expressed genes (300):
KIAA2012, MCPH1, PLEKHA5, GLB1L3, CCDC90B, CFAP69, CCDC30, ZNF708, KCNV1, ZNF486, TPH2, EFHC1, CSMD3, PUS7L, DENND2C, ZNF136, ACSM2B, CAPS2, PRDM5, SLC30A4, DLEU1, SPEF2, ZNF675, ZNF611, ZNF292,
VPS13B, TFPI, TAS2R4, MAGI2, TCAF2, FAM227B, ZNF773, SSBP2, UGT1A1, ZNF814, QTRT2, ZNF141, CYB5R4, HSD17B2, XRCC2, DPY19L1P1, CCDC148, ZNF470, ZNF264, TBC1D32, MTRFR, DDHD1, MAP3K13, SMAD2, ZNF782,
ANXA13, ACSM2A, EFCAB5, SFT2D2, AK9, ALMS1, DPY19L2P2, BDP1, TEX9, AC008072.1, AC156455.2, MPV17L, C12orf60, STK3, EYS, TYW5, EPS15P1, CHP2, ZNF555, GADL1, LDHAL6CP, ALG11, ODF2L, YAF2, ZNF280D,
PHF3, FBXL2, AGO3, PRDM7, CFAP251, RP11-536C10.3, RP11-484L7.2, NBPF9, AKR1B15, ZSCAN30, RP11-386I23.1, GALR1, POFUT3, FAM135B, HTRA4, SERPINA10, BAZ2B, CHMP1B2P, RP11-44D5.1, USF3, CPLANE1, ZNF429, ZNF670-ZNF695, RP11-9J18.1, ANKRD36B,
PPIP5K2, CCDC125, OPRM1, CCDC171, RP11-646I6.3, REL, MYLK3, CCDC122, BEST3, CTD-2311M21.2, NPAT, RP11-455G16.1, IQCF3, MCM9, FGGY, GOLGB1, EPPIN, ATAD2B, SBF2, MTAP, ZC3H6, PXYLP1, ZNF585B, LINC02898, ZNF552,
ANKRD20A19P, XRN1, NF1, ERVW-1, ASB4, SDCCAG8, DYNAP, ARL17B, ZNF519, ZNF660, AKAP9, LPP, C2orf81, ZNF549, MBD5, NOPCHAP1, ZNF347, PATE4, ALPK1, SLFN12L, RP5-1063M23.3, INO80D, ATP10B, PCM1, ZNF7,
ADAM32, PRXL2C, CCDC144A, RDH16, RGSL1, KYNU, ZCCHC7, TMEM67, SHPRH, BCAS4, PABPC1P11, CMSS1, ABI2, ZNF667, EDRF1, ZNF480, CTD-2554C21.2, MDM4, DNAJC10, RP11-551L14.4, ZNF765, INTU, CTCFL, WHAMMP3, NRDE2,
CYB5R5, ZNF714, C4BPB, ZNF780A, CNKSR3, ZNF451, INO80C, ASB3, DIP2C-AS1, DNAH7, SPINK9, UNC80, RPAP2, TOGARAM1, TMEM236, KAT6B, ELF2, ZNF639, ZNF431, CCL28, ZC3H12C, ZNF649, CNOT4, TTC34, HTN1,
CCDC169, EPC1, ZNF19, BRD10, CTD-2206N4.4, MAML2, BOD1L1, ZNF808, DIAPH2, PEAK1, FBXO15, RAD51B, ZNF225, RP11-124L9.2, LIN54, TTC21B, ZNF665, ZNF81, CFL1P1, SPATA6L, RIF1, LINC00680, CLASP2, GPATCH2L, NOTCH2NLA,
ZNF674, FAM227A, TSPAN19, ZNF471, ERCC6L2, THAP6, IGFL4, OLA1P3, ZNF587B, ABRAXAS1, ZNF713, TRDMT1, CEP350, CCDC91, ANKRD36BP2, ERVFRD-1, DNAJB7, EFCAB6, ZNF595, DRC8, HYKK, GCC2, PDE6A, BRAF, SULT1C5P,
FMO5, KMT2A, PGM5P2, TPTE2P2, POTEC, LRRC57, ZNF283, DNAL1, ADGRF1, SMIM8, RP11-849H4.2, B4GALNT2, RP11-169L17.3, MTPAP, KDM5A, ANKRD26, RP1-76C18.1, KIAA0825, ZNF626, SCAI, RAD9B, TCEANC2, CC2D2A, MRPS17P1, CPN2,
RPL21P135, AL023806.1, CEACAM8, ZNF394, ZNF493, RP11-526A4.1, CHD9, SEC14L5, ZFHX4, RILPL2, PPP5D1P, ZNF791, TUT4, CWF19L2, PPHLN1, GIGYF2, RNF115, ZNF587, PRELID2, DST, ZNF250, FAM228B, IYD, TEX10, RP11-10O17.1

Transcription factor: ZNF487 (zinc finger protein 487)
